# Hydranencephaly

Organism: Homo sapiens
Source: Enrichr library Jensen DISEASES
Set type: genes associated with a disease
Resource: http://diseases.jensenlab.org/

Genes (10):
- AKT3 (AKT serine/threonine kinase 3)
- DLEU1 (deleted in lymphocytic leukemia 1)
- DOK7 (docking protein 7)
- ETV2 (ETS variant transcription factor 2)
- KDELR1 (KDEL endoplasmic reticulum protein retention receptor 1)
- NODAL (nodal growth differentiation factor)
- SIX3 (SIX homeobox 3)
- SOX3 (SRY-box transcription factor 3)
- TUBA1A (tubulin alpha 1a)
- TUBA3D (tubulin alpha 3d)
